Organism: Dictyostelium discoideum
Source: Gene Ontology annotations
Aspect: cellular component
Evidence codes: IBA biological aspect of ancestor; IEA electronic annotation; ISS sequence or structural similarity

Genes annotated directly (4):
- sec11: part of, ISS; IBA; IEA
- spc1: part of, IEA; IBA
- spc2: part of, IEA; IBA
- spc3: part of, IEA; IBA

GO term: signal peptidase complex
A protein complex that is located in the endoplasmic reticulum membrane and cleaves the signal sequence from precursor proteins following their transport out of the cytoplasmic space.
Identifier: GO:0005787
Parent terms: is a membrane protein complex; is a endoplasmic reticulum protein-containing complex; is a serine-type endopeptidase complex; part of endoplasmic reticulum membrane
